# Rela (Rela proto-oncogene, NFKB subunit)

Organism: Mus musculus
Source: TransmiR v3, literature

Activated microRNAs (12):
- mmu-mir-124-1: feedback loop; PMID 25539811
- mmu-mir-21: PMID 25130469
- mmu-mir-155: PMID 26538391
- mmu-mir-705: PMID 26700816
- mmu-mir-124-3: feedback loop; PMID 25539811
- mmu-mir-375: PMID 28119452
- mmu-mir-33a: PMID 24360166
- mmu-mir-100: PMID 25757558
- mmu-mir-150: PMID 25757558
- mmu-mir-130: PMID 24396868
- mmu-mir-146a: PMID 25757558, 26538391
- mmu-mir-31: PMID 26138368, 26164206

Repressed microRNAs (4):
- mmu-mir-195: PMID 26567220
- mmu-mir-26a: PMID 26182366
- mmu-mir-30a: T cells, EMSA, ChIP, Luciferase reporter assay; PMID 31561751
- mmu-mir-497: PMID 26567220
